Signature: DCM
Species: Homo sapiens
Database: PTMsigDB
Category: disease-associated sites curated by PhosphoSitePlus

Proteins with sites that go up (1):
- GSK3B (glycogen synthase kinase 3 beta): S9 up; S389 up; PMID 34948382

Proteins with sites that go down (2):
- SCN5A (sodium voltage-gated channel alpha subunit 5): S516 down; PMID 25815641
- HSPB6 (heat shock protein family B (small) member 6): S16 down; PMID 18790732

Proteins with sites that go both ways (2):
- TNNI3 (troponin I3, cardiac type): T181 up; T78 up; S166 up; Y26 down; S23 down; S24 down; S42 up; S44 up; T143 up; S77 up; S5 down; S6 down; S199 up; PMID 22972900
- TTN (titin): S11878 up; S4010 down; S4099 down; S4185 down; PMID 23764881
